Organism: Homo sapiens
Source: miEAA, miRTarBase mature

microRNAs (46):
hsa-miR-1283, hsa-miR-130a-5p, hsa-miR-183-3p, hsa-miR-197-3p, hsa-miR-218-2-3p, hsa-miR-23a-3p, hsa-miR-23b-3p, hsa-miR-23c, hsa-miR-297, hsa-miR-29b-2-5p, hsa-miR-3064-3p, hsa-miR-3149, hsa-miR-338-3p, hsa-miR-33a-5p, hsa-miR-33b-5p, hsa-miR-3674, hsa-miR-3680-3p, hsa-miR-3925-3p, hsa-miR-412-3p, hsa-miR-421, hsa-miR-4307, hsa-miR-4530, hsa-miR-4659a-3p, hsa-miR-4659b-3p, hsa-miR-4712-5p,
hsa-miR-4715-3p, hsa-miR-4724-3p, hsa-miR-4732-5p, hsa-miR-4768-5p, hsa-miR-4776-3p, hsa-miR-505-3p, hsa-miR-579-3p, hsa-miR-584-5p, hsa-miR-664b-3p, hsa-miR-675-3p, hsa-miR-6754-3p, hsa-miR-6758-3p, hsa-miR-676-5p, hsa-miR-6832-5p, hsa-miR-6833-3p, hsa-miR-6845-3p, hsa-miR-6873-3p, hsa-miR-7159-5p, hsa-miR-758-5p, hsa-miR-770-5p, hsa-miR-942-5p

microRNA set: ZNF208
